microRNA set: ALG2
Species: Homo sapiens
Database: miEAA, NPInter mature

microRNAs (48):
hsa-miR-106a-3p, hsa-miR-106b-3p, hsa-miR-1228-3p, hsa-miR-130a-3p, hsa-miR-1323, hsa-miR-17-3p, hsa-miR-181a-3p, hsa-miR-181b-5p, hsa-miR-181c-3p, hsa-miR-181d-5p, hsa-miR-19a-3p, hsa-miR-19b-1-5p, hsa-miR-200a-3p, hsa-miR-200b-3p, hsa-miR-200c-3p, hsa-miR-20a-3p, hsa-miR-20b-3p, hsa-miR-21-3p, hsa-miR-2114-3p, hsa-miR-23a-3p, hsa-miR-23b-3p, hsa-miR-29b-2-5p, hsa-miR-302a-3p, hsa-miR-302b-3p, hsa-miR-302c-3p,
hsa-miR-302d-3p, hsa-miR-3156-5p, hsa-miR-372-3p, hsa-miR-373-3p, hsa-miR-376a-5p, hsa-miR-4262, hsa-miR-4264, hsa-miR-4284, hsa-miR-429, hsa-miR-4302, hsa-miR-452-3p, hsa-miR-505-3p, hsa-miR-520a-3p, hsa-miR-520b-3p, hsa-miR-520c-3p, hsa-miR-544a, hsa-miR-548a-3p, hsa-miR-548e-3p, hsa-miR-548f-3p, hsa-miR-548o-3p, hsa-miR-574-3p, hsa-miR-648, hsa-miR-769-3p
